May-White Syndrome
Homo sapiens, DisGeNET, curated associations

UMLS: C0751782
Class: Disease or Syndrome

Associated genes (17):
- CHD2 (chromodomain helicase DNA binding protein 2): score 0.30; CTD; 0 papers
- ATN1 (atrophin 1): score 0.30; CTD; 0 papers
- KCNC1 (potassium voltage-gated channel subfamily C member 1): score 0.30; CTD; 1 papers
- NEU1 (neuraminidase 1): score 0.30; CTD; 1 papers
- SERPINI1 (serpin family I member 1): score 0.30; CTD; 1 papers
- PRNP (prion protein (Kanno blood group)): score 0.30; CTD; 1 papers
- TSC1 (TSC complex subunit 1): score 0.30; CTD; 1 papers
- EPM2A (EPM2A glucan phosphatase, laforin): score 0.30; CTD; 1 papers
- GOSR2 (golgi SNAP receptor complex member 2): score 0.30; CTD; 0 papers
- CERS1 (ceramide synthase 1): score 0.30; CTD; 0 papers
- AFG3L2 (AFG3 like matrix AAA peptidase subunit 2): score 0.30; CTD; 1 papers
- SACS (sacsin molecular chaperone): score 0.30; CTD; 1 papers
- CLN6 (CLN6 transmembrane ER protein): score 0.30; CTD; 1 papers
- PRDM8 (PR/SET domain 8): score 0.30; CTD; 0 papers
- TBC1D24 (TBC1 domain family member 24): score 0.30; CTD; 1 papers
- LMNB2 (lamin B2): score 0.30; CTD; 0 papers
- NHLRC1 (NHL repeat containing E3 ubiquitin protein ligase 1): score 0.30; CTD; 1 papers
